transcription elongation factor complex
Xenopus laevis, Gene Ontology annotations

Any protein complex that interacts with RNA polymerase II to increase (positive transcription elongation factor) or reduce (negative transcription elongation factor) the rate of transcription elongation.

Identifier: GO:0008023
Parent terms: is a nuclear protein-containing complex; part of nucleoplasm
Child terms with annotated genes: cyclin/CDK positive transcription elongation factor complex (2); Cdc73/Paf1 complex (9); NELF complex (2); DSIF complex (1); super elongation complex (4); FACT complex (2); elongin complex (3)
Aspect: cellular component
Evidence codes: IEA electronic annotation; ISS sequence or structural similarity

Genes annotated directly (1):
- elp4.S (elongator acetyltransferase complex subunit 4 S homeolog): part of, ISS

Genes annotated directly: part of, IEA (9):
- ell.L (elongation factor RNA polymerase II L homeolog)
- ell.S (elongation factor RNA polymerase II S homeolog)
- ell2.L (elongation factor, RNA polymerase II 2 L homeolog)
- ell2.S (elongation factor, RNA polymerase II 2 S homeolog)
- ell3.L (elongation factor RNA polymerase II-like 3 L homeolog)
- ell3.S (elongation factor RNA polymerase II-like 3 S homeolog)
- ice2.L (interactor of little elongation complex ELL subunit 2 L homeolog)
- supt16h.L (SPT16 homolog, facilitates chromatin remodeling subunit L homeolog)
- supt16h.S (SPT16 homolog, facilitates chromatin remodeling subunit S homeolog)

Further genes annotated to more specific terms (21):
cdc73.L, cdc73.S, cdk9.L, cdk9.S, ctr9.S, eaf1.L, eaf1.S, eaf2.L, eaf2.S, eloa.L, eloa.S, elob.L, leo1.L, leo1.S, nelfe.L, nelfe.S, paf1.L, rtf1.L, skic8.L, skic8.S, supt4h1.L
